Organism: Homo sapiens
Source: Enrichr library Azimuth 2023
Set type: marker genes of a cell type
Resource: https://azimuth.hubmapconsortium.org/

Genes (9):
- EFNB2 (ephrin B2)
- TM4SF1 (transmembrane 4 L six family member 1)
- HEY1 (hes related family bHLH transcription factor with YRPW motif 1)
- ARL15 (ARF like GTPase 15)
- PCSK5 (proprotein convertase subtilisin/kexin type 5)
- DLL4 (delta like canonical Notch ligand 4)
- GJA5 (gap junction protein alpha 5)
- IGFBP3 (insulin like growth factor binding protein 3)
- MECOM (MDS1 and EVI1 complex locus)

Set: Heart-L2-Arterial Endothelial
